Myasthenic Syndromes, Congenital
Homo sapiens, Enrichr library DisGeNET

Set type: genes associated with a disease
Resource: https://www.disgenet.org

Genes (47):
ACHE, AGRN, ALG14, ALG2, BCHE, CAV1, CD2AP, CHAT, CHD7, CHRNA1, CHRNA4, CHRNB1, CHRND, CHRNE, CHRNG, COL13A1, COLQ, DAP, DNAJA3, DOK7, DPAGT1, EIF3K, FGFR3, GFPT1, GMPPB,
GRN, HNRNPH1, HNRNPH2, LAMB2, LRP4, MUSK, MYO9A, NTRK1, PLEC, PREPL, RAPSN, SCN4A, SLC18A3, SLC5A7, SMN1, SMN2, SNAP25, SRSF1, SYT2, TPM3, UTRN, VAMP1
